Set: differentially upregulated genes in TRIM28 KO cells over WT, 4hrs after activation with aCD3 and aCD28
Species: Homo sapiens
Database: Enrichr library Enrichr Users Contributed Lists 2020
Set type: gene lists contributed by users
Resource: https://maayanlab.cloud/Enrichr

Genes (143):
- NEIL1 (nei like DNA glycosylase 1)
- GBP4 (guanylate binding protein 4)
- ATP9A (ATPase phospholipid transporting 9A)
- DNAJC12 (DnaJ heat shock protein family (Hsp40) member C12)
- CXCR5 (C-X-C motif chemokine receptor 5)
- CAP2 (cyclase associated actin cytoskeleton regulatory protein 2)
- GSTT2 (glutathione S-transferase theta 2 (gene/pseudogene))
- ARHGAP18 (Rho GTPase activating protein 18)
- SPTSSA (serine palmitoyltransferase small subunit A)
- CDKN2D (cyclin dependent kinase inhibitor 2D)
- XDH (xanthine dehydrogenase)
- RGS1 (regulator of G protein signaling 1)
- CDC14A (cell division cycle 14A)
- MBD1 (methyl-CpG binding domain protein 1)
- DDT (D-dopachrome tautomerase)
- GBP2 (guanylate binding protein 2)
- AKR1B10 (aldo-keto reductase family 1 member B10)
- CNR2 (cannabinoid receptor 2)
- MBLAC2 (metallo-beta-lactamase domain containing 2)
- GPR155 (G protein-coupled receptor 155)
- ST6GALNAC3 (ST6 N-acetylgalactosaminide alpha-2,6-sialyltransferase 3)
- CRABP2 (cellular retinoic acid binding protein 2)
- CPM (carboxypeptidase M)
- PGAP1 (post-GPI attachment to proteins inositol deacylase 1)
- PSMB9 (proteasome 20S subunit beta 9)
- BEND4 (BEN domain containing 4)
- KLHL6 (kelch like family member 6)
- TDRD9 (tudor domain containing 9)
- HDAC4 (histone deacetylase 4)
- DNTT (DNA nucleotidylexotransferase)
- PHLPP1 (PH domain and leucine rich repeat protein phosphatase 1)
- PLEK (pleckstrin)
- FBXL20 (F-box and leucine rich repeat protein 20)
- ZFP28 (ZFP28 zinc finger protein)
- GSAP (gamma-secretase activating protein)
- KLF3 (KLF transcription factor 3)
- SULT2B1 (sulfotransferase family 2B member 1)
- AKR1B15 (aldo-keto reductase family 1 member B15)
- ANKRD55 (ankyrin repeat domain 55)
- SMPD5 (sphingomyelin phosphodiesterase 5 (pseudogene))
- GBP7 (guanylate binding protein 7)
- SCML4 (Scm polycomb group protein like 4)
- RGS9 (regulator of G protein signaling 9)
- PCMTD2 (protein-L-isoaspartate (D-aspartate) O-methyltransferase domain containing 2)
- PDE11A (phosphodiesterase 11A)
- DNAH12 (dynein axonemal heavy chain 12)
- OSBPL3 (oxysterol binding protein like 3)
- LY6D (lymphocyte antigen 6 family member D)
- DCK (deoxycytidine kinase)
- CALCOCO1 (calcium binding and coiled-coil domain 1)
- EIF4E3 (eukaryotic translation initiation factor 4E family member 3)
- AGPAT4 (1-acylglycerol-3-phosphate O-acyltransferase 4)
- PRR5 (proline rich 5)
- NARS2 (asparaginyl-tRNA synthetase 2, mitochondrial)
- PLIN3 (perilipin 3)
- SYTL3 (synaptotagmin like 3)
- TSHZ1 (teashirt zinc finger homeobox 1)
- POU6F1 (POU class 6 homeobox 1)
- DPP4 (dipeptidyl peptidase 4)
- ARL4C (ARF like GTPase 4C)
- IL12RB2 (interleukin 12 receptor subunit beta 2)
- VPS54 (VPS54 subunit of GARP complex)
- ACADM (acyl-CoA dehydrogenase medium chain)
- ALOX5AP (arachidonate 5-lipoxygenase activating protein)
- FSTL4 (follistatin like 4)
- FCHSD2 (FCH and double SH3 domains 2)
- ACAA2 (acetyl-CoA acyltransferase 2)
- GBP3 (guanylate binding protein 3)
- GBP5 (guanylate binding protein 5)
- CDKN1B (cyclin dependent kinase inhibitor 1B)
- TAP1 (transporter 1, ATP binding cassette subfamily B member)
- TMIE (transmembrane inner ear)
- TRIM24 (tripartite motif containing 24)
- GSTT2B (glutathione S-transferase theta 2B)
- MRPL14 (mitochondrial ribosomal protein L14)
- CDC25B (cell division cycle 25B)
- TESC (tescalcin)
- IQCE (IQ motif containing E)
- GSTT1 (glutathione S-transferase theta 1)
- IL18R1 (interleukin 18 receptor 1)
- IRF1 (interferon regulatory factor 1)
- PENK (proenkephalin)
- CD63 (CD63 molecule)
- KCNF1 (potassium voltage-gated channel modifier subfamily F member 1)
- ITGA4 (integrin subunit alpha 4)
- SUSD2 (sushi domain containing 2)
- ADCY6 (adenylate cyclase 6)
- SH3BGRL2 (SH3 domain binding glutamate rich protein like 2)
- RAB29 (RAB29, member RAS oncogene family)
- IFNGR1 (interferon gamma receptor 1)
- PINK1 (PTEN induced kinase 1)
- LYSMD2 (LysM domain containing 2)
- TIGIT (T cell immunoreceptor with Ig and ITIM domains)
- SCARB2 (scavenger receptor class B member 2)
- MMP9 (matrix metallopeptidase 9)
- CAMK4 (calcium/calmodulin dependent protein kinase IV)
- IFT80 (intraflagellar transport 80)
- IFT46 (intraflagellar transport 46)
- PIK3IP1 (phosphoinositide-3-kinase interacting protein 1)
- USP18 (ubiquitin specific peptidase 18)
- PPP2R3A (protein phosphatase 2 regulatory subunit B''alpha)
- DISP1 (dispatched RND transporter family member 1)
- GBP1 (guanylate binding protein 1)
- P2RY10 (P2Y receptor family member 10)
- CEP97 (centrosomal protein 97)
- NRP1 (neuropilin 1)
- S100A9 (S100 calcium binding protein A9)
- FANCI (FA complementation group I)
- HSD17B4 (hydroxysteroid 17-beta dehydrogenase 4)
- SLAMF6 (SLAM family member 6)
- MGST2 (microsomal glutathione S-transferase 2)
- DDTL (D-dopachrome tautomerase like)
- SELPLG (selectin P ligand)
- NLRC5 (NLR family CARD domain containing 5)
- TUBB2A (tubulin beta 2A class IIa)
- MTURN (maturin, neural progenitor differentiation regulator homolog)
- CYP2S1 (cytochrome P450 family 2 subfamily S member 1)
- TSPO (translocator protein)
- SNAI3 (snail family transcriptional repressor 3)
- IGSF6 (immunoglobulin superfamily member 6)
- YES1 (YES proto-oncogene 1, Src family tyrosine kinase)
- CTLA4 (cytotoxic T-lymphocyte associated protein 4)
- CYTIP (cytohesin 1 interacting protein)
- USP41P (ubiquitin specific peptidase 41, pseudogene)
- PGPEP1L (pyroglutamyl-peptidase I like)
- ABCA1 (ATP binding cassette subfamily A member 1)
- S100A8 (S100 calcium binding protein A8)
- CHST11 (carbohydrate sulfotransferase 11)
- RNF125 (ring finger protein 125)
- RYR2 (ryanodine receptor 2)
- TRIM59 (tripartite motif containing 59)
- CD72 (CD72 molecule)
- DGAT1 (diacylglycerol O-acyltransferase 1)
- CD226 (CD226 molecule)
- OTUD1 (OTU deubiquitinase 1)
- IKZF4 (IKAROS family zinc finger 4)
- FBXO47 (F-box protein 47)
- KIF1B (kinesin family member 1B)
- ABCG1 (ATP binding cassette subfamily G member 1)
- SUOX (sulfite oxidase)
- CD200 (CD200 molecule)
- AR (androgen receptor)
- CACNA1B (calcium voltage-gated channel subunit alpha1 B)
